Organism: Homo sapiens
Source: Rat Genome Database disease ontology annotations
Evidence codes: IAGP association of genotype and phenotype

Genes annotated directly (1):
- ICOSLG (inducible T cell costimulator ligand): IAGP from OMIM; IAGP from ClinVar PMID:28492532

Disease: immunodeficiency 119
A T cell, B cell, and NK cell deficiency that is characterized by the onset of recurrent upper and lower respiratory infections and warts in childhood and that has material basis in homozygous mutation in the ICOSLG gene on chromosome 21q22. Affected individuals are susceptible to chronic DNA-based viral infections, including HPV and HSV.
Identifier: DOID:0061085
Synonyms: IMD119
Parent terms: is a autosomal recessive disease; is a T cell, B cell, and NK cell deficiency
